Gene set: Aplastic anemia
Species: Homo sapiens
Database: Enrichr library Rare Diseases AutoRIF Gene Lists
Set type: genes associated with a disease
Resource: https://amp.pharm.mssm.edu/geneshot/

Genes (100):
- ABO (ABO, alpha 1-3-N-acetylgalactosaminyltransferase and alpha 1-3-galactosyltransferase)
- AGA (aspartylglucosaminidase)
- ASXL1 (ASXL transcriptional regulator 1)
- ATM (ATM serine/threonine kinase)
- ATR (ATR checkpoint kinase)
- BACH1 (BTB domain and CNC homolog 1)
- BAD (BCL2 associated agonist of cell death)
- BCR (BCR activator of RhoGEF and GTPase)
- BLM (BLM RecQ like helicase)
- BMF (Bcl2 modifying factor)
- BRCA1 (BRCA1 DNA repair associated)
- BRCA2 (BRCA2 DNA repair associated)
- BRIP1 (BRCA1 interacting DNA helicase 1)
- C3 (complement C3)
- C5 (complement C5)
- CASP3 (caspase 3)
- CD14 (CD14 molecule)
- CD19 (CD19 molecule)
- CD2 (CD2 molecule)
- CD28 (CD28 molecule)
- CD33 (CD33 molecule)
- CD34 (CD34 molecule)
- CD38 (CD38 molecule)
- CD4 (CD4 molecule)
- CD48 (CD48 molecule)
- CD52 (CD52 molecule)
- CD55 (CD55 molecule (Cromer blood group))
- CD59 (CD59 molecule (CD59 blood group))
- CDKN1A (cyclin dependent kinase inhibitor 1A)
- CHEK1 (checkpoint kinase 1)
- CSF3R (colony stimulating factor 3 receptor)
- DKC1 (dyskerin pseudouridine synthase 1)
- EFS (embryonal Fyn-associated substrate)
- EPO (erythropoietin)
- ERCC1 (ERCC excision repair 1, endonuclease non-catalytic subunit)
- FAAP24 (FA core complex associated protein 24)
- FAN1 (FANCD2 and FANCI associated nuclease 1)
- FANCA (FA complementation group A)
- FANCB (FA complementation group B)
- FANCC (FA complementation group C)
- FANCD2 (FA complementation group D2)
- FANCE (FA complementation group E)
- FANCF (FA complementation group F)
- FANCG (FA complementation group G)
- FANCI (FA complementation group I)
- FANCL (FA complementation group L)
- FANCM (FA complementation group M)
- FAS (Fas cell surface death receptor)
- FASLG (Fas ligand)
- FLT3 (fms related receptor tyrosine kinase 3)
- FOXP3 (forkhead box P3)
- GALE (UDP-galactose-4-epimerase)
- GAN (gigaxonin)
- GATA1 (GATA binding protein 1)
- GATA2 (GATA binding protein 2)
- GPI (glucose-6-phosphate isomerase)
- H2AX (H2A.X variant histone)
- HLA-A (major histocompatibility complex, class I, A)
- HLA-B (major histocompatibility complex, class I, B)
- HLA-DRB1 (major histocompatibility complex, class II, DR beta 1)
- HP (haptoglobin)
- HPRT1 (hypoxanthine phosphoribosyltransferase 1)
- IL11 (interleukin 11)
- IL17C (interleukin 17C)
- KIT (KIT proto-oncogene, receptor tyrosine kinase)
- MPL (MPL proto-oncogene, thrombopoietin receptor)
- MSC (musculin)
- PALB2 (partner and localizer of BRCA2)
- PCNA (proliferating cell nuclear antigen)
- PGD (phosphogluconate dehydrogenase)
- PIGA (phosphatidylinositol glycan anchor biosynthesis class A)
- RAD51 (RAD51 recombinase)
- RAD51C (RAD51 paralog C)
- REN (renin)
- RHO (rhodopsin)
- RPL11 (ribosomal protein L11)
- RPL35A (ribosomal protein L35a)
- RPL5 (ribosomal protein L5)
- RPS14 (ribosomal protein S14)
- RPS17 (ribosomal protein S17)
- RPS19 (ribosomal protein S19)
- RPS24 (ribosomal protein S24)
- RPS26 (ribosomal protein S26)
- RPS7 (ribosomal protein S7)
- RUNX1 (RUNX family transcription factor 1)
- SBDS (SBDS ribosome maturation factor)
- SCD (stearoyl-CoA desaturase)
- SCT (secretin)
- SLX4 (SLX4 structure-specific endonuclease subunit)
- STAT3 (signal transducer and activator of transcription 3)
- TBX21 (T-box transcription factor 21)
- TERT (telomerase reverse transcriptase)
- TGFB1 (transforming growth factor beta 1)
- TINF2 (TERF1 interacting nuclear factor 2)
- TNF (tumor necrosis factor)
- TP53 (tumor protein p53)
- TPO (thyroid peroxidase)
- UBE2T (ubiquitin conjugating enzyme E2 T)
- USP1 (ubiquitin specific peptidase 1)
- WT1 (WT1 transcription factor)
